Organism: Saccharomyces cerevisiae S288C
Source: Alliance of Genome Resources disease annotations
Evidence codes: IEA electronic annotation

Associated genes (1):
- STE6 (ATP-binding cassette a-factor transporter STE6): implicated via orthology, IEA based on Abcb4 (Mmu)

Disease: primary sclerosing cholangitis
A sclerosing cholangitis characterized by fibroobliterative inflammation of the biliary tract, leading to cirrhosis and portal hypertension.
Identifier: DOID:0060643
Synonyms: primary sclerosing cholangitides; PSC
Parent terms: is a sclerosing cholangitis
